Organism: Rattus norvegicus
Source: Rat Genome Database disease ontology annotations
Evidence codes: ISO sequence orthology

Genes annotated directly (52):
- Abcb11 (ATP binding cassette subfamily B member 11): ISO from ClinVar PMID:18395098
- Abcb1a (ATP binding cassette subfamily B member 1A): ISO from CTD PMID:21840870
- Abl1 (ABL proto-oncogene 1, non-receptor tyrosine kinase): ISO from ClinVar PMID:25741868
- Acadm (acyl-CoA dehydrogenase medium chain): ISO from ClinVar PMID:11346377
- Actg1 (actin, gamma 1): ISO from ClinVar PMID:25741868
- Actg2 (actin gamma 2, smooth muscle): ISO from ClinVar PMID:25741868
- Agxt (alanine--glyoxylate aminotransferase): ISO from ClinVar PMID:25741868
- Aire (autoimmune regulator): ISO from ClinVar PMID:25741868
- Alg3 (ALG3, alpha-1,3- mannosyltransferase): ISO from ClinVar PMID:25741868
- Ano5 (anoctamin 5): ISO from ClinVar PMID:28492532
- Ar (androgen receptor): ISO from ClinVar PMID:10359561
- Aspg (asparaginase): ISO from CTD PMID:2187653
- Ass1 (argininosuccinate synthase 1): ISO from ClinVar PMID:12815590
- Cacna1a (calcium voltage-gated channel subunit alpha1 A): ISO from ClinVar PMID:26467025
- Cftr (CF transmembrane conductance regulator): ISO from ClinVar PMID:25741868
- Clcnkb (chloride voltage-gated channel Kb): ISO from ClinVar PMID:25741868
- Cyp11b2 (cytochrome P450, family 11, subfamily b, polypeptide 2): ISO from ClinVar PMID:25741868
- Dbt (dihydrolipoamide branched chain transacylase E2): ISO from ClinVar PMID:16579849
- Dld (dihydrolipoamide dehydrogenase): ISO from ClinVar PMID:11186938
- Efemp1 (EGF-like fibulin extracellular matrix protein 1): ISO from ClinVar PMID:28492532
- Ehmt1 (euchromatic histone lysine methyltransferase 1): ISO from ClinVar PMID:25741868
- Fbp1 (fructose-bisphosphatase 1): ISO from ClinVar PMID:23881342
- Fgfr2 (fibroblast growth factor receptor 2): ISO from ClinVar PMID:11781872
- Fra10ac1 (FRA10A associated CGG repeat 1): ISO from ClinVar PMID:25741868
- Fut2 (fucosyltransferase 2): onset, ISO PMID:30376117
- Gnrh1 (gonadotropin releasing hormone 1): ISO from CTD PMID:12910066
- Hmbs (hydroxymethylbilane synthase): ISO from ClinVar PMID:11013452
- Ifng (interferon gamma): ISO from CTD PMID:3091246
- Igf1r (insulin-like growth factor 1 receptor): ISO from ClinVar PMID:25741868
- Kcna1 (potassium voltage-gated channel subfamily A member 1): ISO from ClinVar PMID:28492532
- Kdm5c (lysine demethylase 5C): ISO from ClinVar PMID:19826449
- Lpl (lipoprotein lipase): ISO from ClinVar PMID:25034063
- Mmachc (metabolism of cobalamin associated C): ISO from ClinVar PMID:25741868
- Mpi (mannose phosphate isomerase): ISO from ClinVar PMID:25741868
- Mybpc3 (myosin binding protein C3): ISO from ClinVar PMID:15519027
- Nalcn (sodium leak channel, non-selective): ISO from ClinVar PMID:25683120
- Nod2 (nucleotide-binding oligomerization domain containing 2): ISO from ClinVar PMID:25741868
- Nsd1 (nuclear receptor binding SET domain protein 1): ISO from ClinVar PMID:12464997
- Pogz (pogo transposable element derived with ZNF domain): ISO from ClinVar PMID:26077850
- Pyy (peptide YY): ISO from CTD PMID:33581213
- Samd9 (sterile alpha motif domain containing 9): ISO from ClinVar PMID:25741868
- Samd9l (sterile alpha motif domain containing 9 like): ISO from ClinVar PMID:25741868
- Sin3a (SIN3 transcription regulator family member A): ISO from ClinVar PMID:25741868
- Slc25a46 (solute carrier family 25, member 46): ISO from ClinVar PMID:25741868
- Slc37a4 (solute carrier family 37 member 4): ISO from ClinVar PMID:25741868
- Sptbn1 (spectrin, beta, non-erythrocytic 1): ISO from ClinVar PMID:25741868
- Tac1 (tachykinin, precursor 1): ISO from CTD PMID:31738934
- Tacr1 (tachykinin receptor 1): ISO from CTD PMID:15680276
- Tcf20 (transcription factor 20): ISO from ClinVar PMID:25741868
- Tmprss15 (transmembrane serine protease 15): ISO from ClinVar PMID:11719902
- Tubb4a (tubulin, beta 4A class IVa): ISO from ClinVar PMID:22791712
- Znfx1 (zinc finger, NFX1-type containing 1): ISO from ClinVar PMID:25741868

Genes annotated directly: ISO from ClinVar (9):
Amn, Hivep2, Kmt2a, Megf10, Mtor, Shank3, Slc16a1, Smc1a, Taf1

Further genes annotated to more specific terms (12):
Col1a1 Mvk Mrtfb Ccdc39 Gdf15 Hexb Pus7 Vwf Psmb9 Trpm4 Selenon Ugp2

Disease: Vomiting
The forcible expulsion of the contents of the STOMACH through the MOUTH.
Identifier: DOID:9008385
Synonyms: Emesis
Parent terms: is a Digestive Signs and Symptoms
Child terms with annotated genes: Morning Sickness (10); Hematemesis (2)
